# secondary palate development

Organism: Rattus norvegicus
Source: Gene Ontology annotations
Aspect: biological process
Evidence codes: IEA electronic annotation; ISO sequence orthology; ISS sequence or structural similarity

The biological process whose specific outcome is the progression of the secondary palate from an initial condition to its mature state. This process begins with the formation of the structure and ends with the mature structure. The secondary palate is the part of the palate formed from the fusion of the two palatine shelves, extensions of the maxillary prominences.

Genes annotated directly (1):
- Tgfb3 (transforming growth factor, beta 3): involved in, ISS; ISO

Genes annotated directly: involved in, IEA; ISO (6):
- Chd7 (chromodomain helicase DNA binding protein 7)
- Smad4 (SMAD family member 4)
- Wnt11 (Wnt family member 11)
- Wnt3a (Wnt family member 3A)
- Wnt7a (Wnt family member 7A)
- Wnt8a (Wnt family member 8A)

Genes annotated directly: involved in, ISO (7):
Lef1 Lrrc32 Smad2 Tgfb2 Tgfbr2 Tgfbr3 Wnt5a

Further genes annotated to more specific terms (14):
Tshz1, Arl15, Itgb6, Gabrb3, Foxe1, Itgb8, Fzd2, Fzd1, Mmp25, Col11a2, Jag2, Tbx1, Dlg1, Sox11

Identifier: GO:0062009
Parent terms: is a roof of mouth development
Child terms with annotated genes: hard palate development (11); soft palate development (6); epithelial cell apoptotic process involved in palatal shelf morphogenesis (1)
